Organism: Homo sapiens
Source: Enrichr library ARCHS4 IDG Coexp
Set type: genes whose expression correlates most with the named gene across public RNA-seq samples
Resource: http://amp.pharm.mssm.edu/archs4

Genes (299):
AAK1, ABCA9, ABCC13, ABHD1, ABHD15, AC004076.7, AC008072.1, AC008074.1, AC024560.3, AC073333.1, AC156455.2, ACKR2, ACOT11, ACTBP14, ADAM32, ADAMTSL3, AKR1B15, AL023806.1, AL672296.1, ALG11, ALPK1, ANKEF1, ANKLE1, ANKRD20A19P, ANKRD30BP2,
ANKRD36BP2, ANKRD44, AP002962.1, APOL4, APOL6, ARHGAP15, ASB3, ASB4, ASPA, ASTN2, ATP10B, ATP9B, B4GALNT2, BET1, BLOC1S6, BMS1P17, C12orf60, C12orf76, C1orf56, C2orf81, C2orf92, C4BPB, C4orf36, CA5B, CAPS2,
CARINH, CCDC122, CCDC125, CCDC144A, CCDC148, CCDC169, CCDC200, CCDC30, CECR7, CFAP107, CFAP221, CFAP69, CFAP92, CFLAR, CLN5, CRYBB2P1, CRYZL1, CSTPP1, CTC-281F24.3, CTD-2311M21.2, CTD-2370N5.3, CTD-2547L16.3, CTD-2554C21.2, CYB5R4, CYB5R5,
CYP46A1, CYSLTR1, CYSLTR2, CYTIP, DDHD1, DELEC1, DMAC2L, DOCK8-AS1, DRC8, DYNAP, EFCAB12, EFCAB3, EFCAB5, EFCAB6, EPPIN, ERVW-1, F2RL3, FAM153B, FAM221A, FAM228B, FAM241A, FAM47E, FBXO24, FBXO48, FBXO6,
FCRL5, FGF13, FGGY, FOXD4L5, FOXL2NB, FRK, FSIP2, GADL1, GALR1, GIMAP2, GLB1L3, GLIPR1L2, GOLGA2P11, GPR137C, GSG1, GSTO2, GTF2IP7, GYG2P1, H2BC16P, HCAR1, HELB, HEMK1, HLA-DQA1, HLA-L, HNRNPA1P54,
HSD17B2, HSPBAP1, HTN1, HTN3, HTRA4, ICAM2, IGFL4, IGSF6, INO80C, INTU, IQCF3, ITPRID1, KCNE4, KCNJ5, KCNV1, KCTD18, KIAA1328, KIAA2012, KIR3DX1, KLF8, KLRD1, KRT86, KYNU, LCLAT1, LDHAL6CP,
LHFPL5, LINC02898, LST1, MBD5, MCF2L2, MDM4, MDS2, MIPOL1, MOSPD2, MPP4, MTRFR, MYLK3, MYORG, NOPCHAP1, NPAP1, NXNL2, ODAPH, ODF2L, OLA1P3, OPRM1, OR11A1, OR7D2, P2RX4, PARP15, PATL2,
PBOV1, PCDHA10, PCDHA4, PCSK5, PGBD4, PIGP, PKD1L2, PLEKHA1, PLEKHD1, PLEKHM1P1, POLR1HASP, POTEC, POU5F2, PPIAL4G, PPP5D1P, PRDM7, PTGDR, PTPN22, PTTG2, PUS7L, RDH16, REDIC1, REXO1L1P, RGPD5, RGSL1,
RILPL2, ROCK1P1, RP1-76C18.1, RP11-10O17.1, RP11-116B19.2, RP11-124L9.2, RP11-153M7.3, RP11-169L17.3, RP11-293A21.2, RP11-307A17.2, RP11-308D16.2, RP11-386I23.1, RP11-44F14.1, RP11-453N18.1, RP11-455G16.1, RP11-47I22.4, RP11-484L7.2, RP11-526A4.1, RP11-536C10.3, RP11-551L14.4, RP11-574M7.1, RP11-641C17.4, RP11-646I6.3, RP11-705C15.2, RP11-726G23.12,
RP11-749H20.3, RP11-74M13.4, RP11-9J18.1, RP3-449O17.1, RP5-1000K24.2, RP5-1063M23.3, RPAP2, RPS4XP5, RRN3P1, SCART1, SHC4, SHISA9, SIGLEC7, SLC14A2, SLC22A25, SLC26A8, SLC4A5, SLFN12L, SNIP1, SNRPEP10, SPATA6L, SPTLC3, SRD5A1, SRP19, STK17B,
STK3, STK33, STK4, SULT1B1, SULT1C5P, SZT2, TAF1L, TCAF2, TEX35, TEX9, TIGD1, TMC2, TMEM182, TMEM192, TMEM212, TOGARAM2, TPH2, TPTE2P2, TRAPPC3L, TRIM4, TTC34, TTC39B, TTC7B, TVP23A, UNC80,
UTP6, UTS2B, VN1R7P, WDPCP, WFDC1, WHAMMP3, WTIP, XAF1, XRCC2, YWHAQP5, ZC3H11D, ZC3H15, ZDHHC15, ZNF101, ZNF333, ZNF37A, ZNF37BP, ZNF471, ZNF506, ZNF519, ZNF667, ZNF670-ZNF695, ZNF780A, ZSCAN30

Gene list: TPK1 IDG kinase ARCHS4 coexpression
